Organism: Rattus norvegicus
Source: miRDB v6.0
Method: targets predicted by MirTarget, scored from 50 to 100; a score above 80 is most likely real

Predicted targets, score 80 to 90 (27):
Aacs, Adora2b, Armc10, B3galnt1, Bri3bp, Bsnd, Ccr5, Cyp27a1, Ermp1, F2r, Fgfr2, Hspa12a, Inpp5b, Larp6, Mgat4a, Naa15, Naa30, Pdlim2, Rnf19a, Smarcb1, Snap29, Tbpl1, Tnfrsf19, Tnrc6b, Tomm20,
Trrap, Tsga10

Predicted targets, score 90 to 100 (10):
- Pabpc2 (poly(A) binding protein, cytoplasmic 2)
- Zmynd11 (zinc finger, MYND-type containing 11)
- Hycc2 (hyccin PI4KA lipid kinase complex subunit 2)
- Nup98 (nucleoporin 98 and 96 precursor)
- Dstyk (dual serine/threonine and tyrosine protein kinase)
- Osbpl11 (oxysterol binding protein-like 11)
- Cd200 (Cd200 molecule)
- Pnoc (prepronociceptin)
- Cpeb1 (cytoplasmic polyadenylation element binding protein 1)
- Mex3b (mex-3 RNA binding family member B)

Transcript models since retired from RefSeq, score 80 or more (1):
NM_001107035

microRNA: rno-miR-222-5p
